Organism: Homo sapiens
Source: miEAA, NPInter mature

microRNAs (99):
hsa-miR-101-3p hsa-miR-1200 hsa-miR-1226-3p hsa-miR-1243 hsa-miR-1248 hsa-miR-1261 hsa-miR-1279 hsa-miR-1290 hsa-miR-134-5p hsa-miR-135b-5p hsa-miR-136-3p hsa-miR-141-3p hsa-miR-144-3p hsa-miR-149-3p hsa-miR-150-3p hsa-miR-151a-3p hsa-miR-154-3p hsa-miR-15b-3p hsa-miR-18a-3p hsa-miR-18b-5p hsa-miR-1913 hsa-miR-193b-3p hsa-miR-196a-3p hsa-miR-196b-3p hsa-miR-19a-3p
hsa-miR-19b-1-5p hsa-miR-202-3p hsa-miR-204-5p hsa-miR-208b-3p hsa-miR-211-5p hsa-miR-22-3p hsa-miR-2355-5p hsa-miR-299-3p hsa-miR-3064-3p hsa-miR-3145-3p hsa-miR-3160-3p hsa-miR-3163 hsa-miR-3180-3p hsa-miR-3188 hsa-miR-3201 hsa-miR-324-3p hsa-miR-338-3p hsa-miR-340-5p hsa-miR-365a-3p hsa-miR-367-3p hsa-miR-378c hsa-miR-409-5p hsa-miR-410-3p hsa-miR-4267 hsa-miR-4272
hsa-miR-4276 hsa-miR-4287 hsa-miR-4314 hsa-miR-432-3p hsa-miR-4324 hsa-miR-4458 hsa-miR-4500 hsa-miR-452-3p hsa-miR-454-3p hsa-miR-4735-5p hsa-miR-485-3p hsa-miR-487a-3p hsa-miR-493-3p hsa-miR-493-5p hsa-miR-505-3p hsa-miR-507 hsa-miR-515-3p hsa-miR-518a-3p hsa-miR-519e-3p hsa-miR-526b-3p hsa-miR-527 hsa-miR-544b hsa-miR-548a-3p hsa-miR-548c-3p hsa-miR-548e-3p
hsa-miR-548f-3p hsa-miR-548p hsa-miR-551b-3p hsa-miR-561-3p hsa-miR-598-3p hsa-miR-605-5p hsa-miR-607 hsa-miR-617 hsa-miR-622 hsa-miR-627-5p hsa-miR-649 hsa-miR-6504-3p hsa-miR-668-3p hsa-miR-708-3p hsa-miR-744-3p hsa-miR-761 hsa-miR-764 hsa-miR-874-3p hsa-miR-877-3p hsa-miR-888-3p hsa-miR-890 hsa-miR-892b hsa-miR-924 hsa-miR-98-5p

microRNA set: UHRF2
